# GOMF_PROTEIN_SEQUESTERING_ACTIVITY

Organism: Mus musculus
Source: MSigDB 2026.2.Mm, GO molecular function

protein sequestering activity

Members (73):
- Snca (synuclein, alpha)
- Stk11ip (serine/threonine kinase 11 interacting protein)
- Ikbip (IKBKB interacting protein)
- Nfkbie (nuclear factor of kappa light polypeptide gene enhancer in B cells inhibitor, epsilon)
- Cer1 (cerberus 1, DAN family BMP antagonist)
- Cdkn1a (cyclin dependent kinase inhibitor 1A)
- Pdcd5 (programmed cell death 5)
- Castor1 (cytosolic arginine sensor for mTORC1 subunit 1)
- Sdcbp (syndecan binding protein)
- Sufu (SUFU negative regulator of hedgehog signaling)
- Inhba (inhibin beta-A)
- Kifbp (kinesin family binding protein)
- Sri (sorcin)
- Impact (impact, RWD domain protein)
- Insig1 (insulin induced gene 1)
- Tmsb15b1 (thymosin beta 15b1)
- Laptm5 (lysosomal-associated protein transmembrane 5)
- Tacc3 (transforming, acidic coiled-coil containing protein 3)
- Stat3 (signal transducer and activator of transcription 3)
- Spi1 (Spi-1 proto-oncogene)
- Znfx1 (zinc finger, NFX1-type containing 1)
- Ctnnd1 (catenin delta 1)
- Cd46 (CD46 antigen, complement regulatory protein)
- Grem2 (gremlin 2, DAN family BMP antagonist)
- Clu (clusterin)
- Mgrn1 (mahogunin, ring finger 1)
- Sesn2 (sestrin 2)
- Lrrc15 (leucine rich repeat containing 15)
- Ywhab (tyrosine 3-monooxygenase/tryptophan 5-monooxygenase activation protein, beta polypeptide)
- Tmsb10 (thymosin beta 10)
- Frmd6 (FERM domain containing 6)
- Gabarap (gamma-aminobutyric acid receptor associated protein)
- Tmsb15b2 (thymosin beta 15b2)
- Cd59b (CD59b antigen)
- Ddx56 (DEAD box helicase 56)
- Dand5 (DAN domain family member 5, BMP antagonist)
- Tmc8 (transmembrane channel-like gene family 8)
- Znrd2 (zinc ribbon domain containing 2)
- Sec14l1 (SEC14-like lipid binding 1)
- Inha (inhibin alpha)
- Dbn1 (drebrin 1)
- Sqstm1 (sequestosome 1)
- Nbl1 (NBL1, DAN family BMP antagonist)
- Hspa5 (heat shock protein family A (Hsp70) member 5)
- Pxn (paxillin)
- Upf3a (UPF3 regulator of nonsense transcripts homolog A (yeast))
- Ywhag (tyrosine 3-monooxygenase/tryptophan 5-monooxygenase activation protein, gamma polypeptide)
- Brap (BRCA1 associated protein)
- Smo (smoothened, frizzled class receptor)
- Flna (filamin, alpha)
- Nfkbia (nuclear factor of kappa light polypeptide gene enhancer in B cells inhibitor, alpha)
- Plin1 (perilipin 1)
- Vopp1 (vesicular, overexpressed in cancer, prosurvival protein 1)
- Cabp1 (calcium binding protein 1)
- Ttc36 (tetratricopeptide repeat domain 36)
- Dzip1 (DAZ interacting protein 1)
- Ywhae (tyrosine 3-monooxygenase/tryptophan 5-monooxygenase activation protein, epsilon polypeptide)
- Insig2 (insulin induced gene 2)
- Tmsb15a (thymosin beta 15a)
- Nfkb1 (nuclear factor of kappa light polypeptide gene enhancer in B cells 1, p105)
- Mdfi (MyoD family inhibitor)
- Sfn (stratifin)
- Sag (S-antigen, retina and pineal gland (arrestin))
- Nck1 (non-catalytic region of tyrosine kinase adaptor protein 1)
- Grem1 (gremlin 1, DAN family BMP antagonist)
- Thra (thyroid hormone receptor alpha)
- Smad6 (SMAD family member 6)
- Tarbp2 (TARBP2, RISC loading complex RNA binding subunit)
- Ywhaz (tyrosine 3-monooxygenase/tryptophan 5-monooxygenase activation protein, zeta polypeptide)
- Tmsb4x (thymosin, beta 4, X chromosome)
- Pfn1 (profilin 1)
- Fstl4 (follistatin-like 4)
- Cd59a (CD59a antigen)

Exact source: GO:0140311
